# GOBP_SYNAPSE_ASSEMBLY

Organism: Homo sapiens
Source: MSigDB 2026.2.Hs, GO biological process

synapse assembly

Members (261):
DNM3, BDNF, ADGRL2, ARHGAP33, ADNP, LRRTM3, ABL1, RAB17, CRK, LRFN3, PCDHB13, GABRA4, PCDHB11, NLGN4Y, EFHC2, CARMIL3, ASIC2, RYK, LRFN4, ZDHHC12, DLG5, CHD4, CYFIP2, VPS35, MAPT,
DOCK1, SLC12A5, ICAM5, ZDHHC2, SRGAP2C, VSTM5, GPC4, LHFPL4, GABRG2, ARHGAP32, LIN7A, ARHGEF15, RAC3, CADM1, CRKL, RHOG, ADGRF1, PTPN1, ABI3, GPM6A, NLGN1, LGI1, PDLIM5, NCKIPSD, S1PR2,
RTN4, SEMA4D, ADAM22, SENP1, LZTS1, GNA13, IGLON5, DRD1, SHANK3, PLXNA2, ERBB4, SDK1, PCDHB14, FGF13, SPTBN2, FBXO45, EPHA7, OPCML, PCDHB6, PLXNB3, BSN, MARK1, NPAS4, NEURL1, DVL1,
NTM, GPHN, GRID2, CPEB3, SLITRK1, AKAP5, CLSTN3, NRXN3, IGSF11, SLITRK6, OGT, LRRC4B, PTK2B, CHRNB2, DAG1, EFNA5, LRRC4, MEF2C, MYCBP2, SKP1, SDK2, NLGN2, GABRA3, MIR431, CRMP1,
MDGA1, NECTIN1, PPP1R9B, EGFLAM, PLXNA1, SNCA, EFNB2, EIF4G1, CDKL5, DRD2, FLRT3, SLITRK4, CRIPT, LIN7B, IL1RAP, GABRA5, PRICKLE2, HTR4, GABRE, PLXNB2, PCDHB4, LSAMP, EPHB2, SRGAP2B, NPTX1,
PCDHB2, SLITRK3, FZD5, NEGR1, ADD2, PUM2, NTNG2, NUMBL, ACHE, ZDHHC8, LGI2, FAM107A, NLGN3, WNT7A, CDK5, GABRG3, TRIM47, CBLN4, RAP2A, HAPLN4, SEMA4A, RTN4R, PLXNA3, C1QL2, PCDH17,
PDZD11, SLITRK2, ROBO2, UBE3B, UBE2M, RELN, OXT, NRXN2, CLSTN2, POU4F1, DLG4, GABRB2, NAE1, CCDC141, STAU2, GABRA2, GABRA1, PCDHB5, NECTIN3, SLIT1, IQSEC2, ARF6, DSCAM, SRPX2, GRIA1,
ST8SIA2, IL1RAPL1, SLITRK5, DBNL, CDH1, DOCK4, MUSK, PRKCA, PCDHB3, IL1RAPL2, CUX2, PTPN13, NLGN4X, GABRA6, CSMD2, SETD5, PCDHB9, PTPRD, EPHB1, LRRTM2, WNT3A, GABRB3, GPRASP3, RAB29, PTEN,
DNER, C1QL3, APP, PCDHB16, ARHGEF9, NRXN1, GHRL, PRICKLE1, EEF2K, LATS1, LRRC4C, CDH2, ADAM23, VSIG10, LIN7C, EPHB3, SYNDIG1, GAP43, SEMA4C, THBS2, PLXNC1, SHANK2, TLR2, SRGAP1, DOCK10,
MAP1B, SPOCK2, CLSTN1, PLXND1, NRCAM, CTNNB1, PLXNA4, WNT5A, PLXNB1, FZD1, SRGAP2, PCLO, ASIC1, PTPRS, AGRN, SDC2, SRGAP3, ARHGAP4, CRTAC1, RAC1, PCDHB10, GABRG1, CNTN5, DKK1, NEDD8,
CBLN1, FARP1, LRFN5, ADGRL3, CASKIN1, SIGMAR1, LRFN1, NTN1, KIRREL3, ARMCX5-GPRASP2, LRP4

Exact source: GO:0007416
